Tobacco mild green mosaic virus: curated Gene Ontology annotations
Source: UniProt-GOA
Evidence codes: IPI physical interaction

protein binding (molecular function, GO:0005515)
- P18339 (Replicase large subunit): enables, IPI with UniProtKB:A7M6E7 PMID:19423673; enables, IPI with UniProtKB:A7M6E8 PMID:19423673
